# GOBP_REGULATION_OF_SNRNA_TRANSCRIPTION_BY_RNA_POLYMERASE_II

Organism: Homo sapiens
Source: MSigDB 2026.2.Hs, GO biological process

regulation of snRNA transcription by RNA polymerase II

Members (10):
CC2D1A, ELL, ELL2, ELL3, ICE1, ICE2, LARP7, MEPCE, MYOD1, ZC3H8

Exact source: GO:1905380
